Cell type: Regulatory T (Treg) cell, Blood
Species: Homo sapiens
Database: CellMarker 2.0
Cell Ontology: CL:0000815
Papers: Low frequency of GITR+ T cells in ex vivo and in vitro expanded Treg cells from type 1 diabetic patients. International immunology 2013 (PMID 23929911) | Impairment of Circulating CD4+CD25+GARP+ regulatory T cells in patients with acute coronary syndrome. Cellular physiology and biochemistry : international journal of experimental cellular physiology, biochemistry, and pharmacology 2014 (PMID 24603196) | Large-scale Isolation of Highly Pure 'Untouched' Regulatory T Cells in a GMP Environment for Adoptive Cell Therapy. Journal of immunotherapy (Hagerstown, Md. : 1997) 2015 (PMID 26049548)
Tissue: Blood
Condition: normal

Marker genes (4):
- ITGA4 (integrin subunit alpha 4): experiment (PMID 26049548)
- TNFRSF18 (TNF receptor superfamily member 18): reported as GITR; experiment (PMID 23929911)
- IL7R (interleukin 7 receptor): reported as CD127; experiment (PMID 26049548)
- CNGB1 (cyclic nucleotide gated channel subunit beta 1): reported as GARP; experiment (PMID 24603196)
